Golgi trans cisterna membrane
Homo sapiens, Gene Ontology annotations

The lipid bilayer surrounding any of the thin, flattened compartments that form the trans portion of the Golgi complex.

Identifier: GO:1990676
Synonyms: trans-Golgi cisterna membrane
Parent terms: is a Golgi cisterna membrane; part of Golgi trans cisterna
Aspect: cellular component
Evidence codes: IDA direct assay

Genes annotated directly (2):
- SGMS1 (sphingomyelin synthase 1): is active in, IDA PMID:30242129
- ST3GAL1 (ST3 beta-galactoside alpha-2,3-sialyltransferase 1): located in, IDA PMID:9182658
